Transcription factor: TERF2 (telomeric repeat binding factor 2)
Species: Homo sapiens
Database: ChEA3 tissue library, upper GI
Content: genes co-expressed with the factor in samples of this tissue

Co-expressed genes (300):
NOP56P1, SPCS2P1, RPS15AP40, CTD-2182N23.1, HMG20A, SPATA32, RP11-618P17.4, FOLR1, RP11-14C10.2, ZNF263, NRBF2P4, TRAV39, RBM17P3, TSPAN13, CYP51A1P3, TMUB1, RPL12P23, RP11-343H5.4, DNAJC2, EPHA8, PABPC1P12, RPS20P22, RP11-364M6.1, HNRNPKP3, PMPCB,
CNTNAP1, CEACAMP10, PDE6D, HSPD1P6, MAP2K4P1, SDSL, CCP110, H2AC19, FITM2, CTNNBL1, SLC6A2, RGS17P1, PNMT, RASGEF1A, CEP20, CIMIP2C, FAHD1, VKORC1, MBNL3, DASS-23B5.1, LL0XNC01-131B10.2, LYPD6B, CXorf49, CXorf49B, NMB,
FRG1GP, RPL12P16, BFSP1, MYADML, CFAP46, ENTPD2, TUBGCP2, CH17-260O16.1, SLC10A5, SLC52A1, RP11-193E15.4, PNPT1, GS1-124K5.2, LTK, STEAP2, SIRT5, BRI3BPP1, ALG2, FAF2, DPF2, PHLDA2, ANKDD1A, LRGUK, GSTA2, TEX13C,
SARDH, DMRTA1, BX842568.4, ZNF180, NFS1, CCDC138, RP11-894J14.5, AKAP8, SLC68A2P, ZNF45, RPL34P1, LRRC63, RP11-289I10.2, SIK3, CICP22, CLVS1, ZNF566, RP11-474C8.5, RP1-152L7.5, RP11-1348G14.7, IHH, AC091492.2, HMOX1, RPL12P34, RPL15P18,
C18orf63, ETF1P1, ZBTB46, LYARP1, EDDM3A, ZNF587P1, PIGPP2, PRSS36, FAM27E2, THAP12P6, ACRV1, RALGAPB, MTND5P5, NBPF25P, TMEM87B, ABCC6P2, CFAP141, LINC03043, MTNR1A, EDIL3, FGF17, PRELID1P1, XXBAC-BPG32J3.22, RP13-228J13.5, CTC-281F24.2,
ADGRF5P1, AC254788.1, ENTPD1, FMNL2, ARL4C, NATP, RFX8, PPIAP13, SLC51A, CLEC12A, CACYBPP1, PRDX3, PRELID3B, RPL17P3, RP11-466F5.9, ZBTB38, APOC1P1, AC011742.5, USP9YP12, Z83313.1, RP1-161N10.1, SNRPD2P1, RPL30P3, GPI, METAP1,
RPS3AP23, RP11-290L7.3, BBS5, ABLIM3, NKX2-4, RP11-45P15.2, FUT2, DDX11L9, RP11-508N12.3, TNNT2, CDKL4, HENMT1, CDC50A, IKZF5, PRR9, COX6C, NOL3, CTD-2073O6.1, RPL7P9, RBM8B, SPDEF, EIF1AD, PTPRT, RPS27P23, DEFB1,
TRIM51, CHAF1B, RAET1K, AL590762.6, WDTC1, KIF9, IL15, OSTC, RBKS, VPS37C, DONSON, RPL7AP6, STAM, DNAJC19P5, HNRNPA1P57, PTGES3L-AARSD1, RPS7P14, CH17-64J14.4, LCNL1, ZNF736, SLC22A16, GNG7, RP1-102G20.2, DHCR7, TUNAR,
MZT2B, AC018892.3, CREB3L4, NT5C3AP1, OR7E36P, GLB1L, AGTPBP1, CTC-209L16.1, HEATR6, BTBD7, PCYT2, CYP3A7-CYP3A51P, CDYL, AC005086.1, NEDD1, NR0B2, USP9YP30, PARP3, RPL12P6, MTERF1, RPL14P3, LL0XNC01-116E7.5, ZSCAN4, SEMA3A, SUCO,
TSSC2, ZNF614, AFM, COG4, MASP1, FSCN2, RPL21P28, H2AC6, DGCR8, GUSBP2, AC005019.2, RP11-73B8.1, RPSAP10, ZNF341, NDUFAF5, ELMO1, COMMD7, PATL2, ZNF540, DUSP9, UBIAD1, TUBG2, TLR3, RPS23P8, RPL7L1,
H2BC4, DCAF8L2, CTSLP2, GJB4, TRIM54, CDH12P4, DUSP22, PTH2, HSD3B7, RPS15P9, SFXN4, NAIF1, NT5M, MTAP, PSMB5, HSP90AB2P, RPS12P26, BANF1P1, RP11-468H14.1, MUC15, AL360294.1, ITGB2, RPL31P28, LIMD2, SAMD10,
RP11-1029F8.1, UNC13C, NAAA, HSD11B1L, SMPD4P1, BP-21201H5.1, FANCA, NMUR1, ARMH1, RAC3, POLK, FRRS1, RPS18P6, LDAH, CYC1, AFF1, RECK, POLR2J4, DCAF1, CSMD1, CNPY2, COX17, UBE2F-SCLY, CLEC2D, SYT9
